Gene group: Growth hormone family
Species: Homo sapiens
Database: HGNC gene groups
Identifier: HGNC group 1175
Parent terms: subgroup of Receptor ligands

Members (6):
GH2, GH1, CSH2, CSH1, PRL, CSHL1
